GO term: negative regulation of attachment of mitotic spindle microtubules to kinetochore
Species: Homo sapiens
Database: Gene Ontology annotations
Description: Any process that stops, prevents or reduces the frequency, rate or extent of attachment of spindle microtubules to kinetochore involved in mitotic sister chromatid segregation.
Identifier: GO:1902424
Synonyms: down regulation of attachment of spindle microtubules to kinetochore involved in mitosis; down regulation of attachment of spindle microtubules to kinetochore involved in mitotic sister chromatid segregation; down regulation of attachment of spindle microtubules to mitotic chromosome; down-regulation of attachment of spindle microtubules to kinetochore involved in mitosis; down-regulation of attachment of spindle microtubules to kinetochore involved in mitotic sister chromatid segregation; down-regulation of attachment of spindle microtubules to mitotic chromosome
Parent terms: is a negative regulation of attachment of spindle microtubules to kinetochore; is a regulation of attachment of mitotic spindle microtubules to kinetochore
Regulates: negatively regulates attachment of mitotic spindle microtubules to kinetochore
Aspect: biological process
Evidence codes: IDA direct assay

Genes annotated directly (1):
- SIRT1 (sirtuin 1): involved in, IDA PMID:30409912
